hereditary spastic paraplegia 51
Danio rerio, Alliance of Genome Resources disease annotations

A hereditary spastic paraplegia that has material basis in mutation in the AP4E1 gene on chromosome 15q21.

Identifier: DOID:0110803
Synonyms: autosomal dominant spastic paraplegia 51; CPSQ4; spastic quadriplegic cerebral palsy 4; SPG51
Parent terms: is a autosomal recessive disease; is a spastic quadriplegic cerebral palsy; is a hereditary spastic paraplegia
Evidence codes: IEA electronic annotation

Associated genes (1):
- ap4e1 (adaptor related protein complex 4 subunit epsilon 1): implicated via orthology, IEA based on AP4E1 (Hsa)
